# Tachycardia

Organism: Homo sapiens
Source: Rat Genome Database disease ontology annotations
Evidence codes: EXP inferred from experiment; IAGP association of genotype and phenotype; IDA direct assay; ISO sequence orthology

Abnormally rapid heartbeat, usually with a HEART RATE above 100 beats per minute for adults. Tachycardia accompanied by disturbance in the cardiac depolarization (cardiac arrhythmia) is called tachyarrhythmia.

Genes annotated directly (43):
- SCT (secretin): EXP from CTD PMID:2103752
- MAP2K1 (mitogen-activated protein kinase kinase 1): IAGP from ClinVar PMID:12370306
- KCNA5 (potassium voltage-gated channel subfamily A member 5): ISO PMID:15876811
- GSK3B (glycogen synthase kinase 3 beta): treatment, ISO PMID:28446231
- DENND2B (DENN domain containing 2B): IAGP from ClinVar PMID:25741868
- PLA2G6 (phospholipase A2 group VI): IAGP from ClinVar PMID:19138334
- GAL (galanin and GMAP prepropeptide): EXP from CTD PMID:10818254
- ZEB2 (zinc finger E-box binding homeobox 2): IAGP from ClinVar PMID:16053902
- LAMP2 (lysosome associated membrane protein 2): IAGP from ClinVar PMID:25741868
- INS (insulin): EXP from CTD PMID:1324617
- VHL (von Hippel-Lindau tumor suppressor): IAGP from ClinVar PMID:10878807
- TRH (thyrotropin releasing hormone): EXP from CTD PMID:6350720
- DRD2 (dopamine receptor D2): EXP from CTD PMID:10721819; ISO PMID:8287413
- HTR4 (5-hydroxytryptamine receptor 4): EXP from CTD PMID:7886817
- GNRH1 (gonadotropin releasing hormone 1): EXP from CTD PMID:6350720
- GCG (glucagon): EXP from CTD PMID:7629900
- COL1A2 (collagen type I alpha 2 chain): IAGP from ClinVar PMID:10027910
- AHR (aryl hydrocarbon receptor): EXP from CTD PMID:21115475
- CHD4 (chromodomain helicase DNA binding protein 4): IAGP from ClinVar PMID:25741868
- RTN4IP1 (reticulon 4 interacting protein 1): IAGP from ClinVar PMID:28492532
- OTOG (otogelin): IAGP from ClinVar PMID:10655058; IAGP from ClinVar PMID:24033266
- LHB (luteinizing hormone subunit beta): EXP from CTD PMID:6350720
- KNG1 (kininogen 1): EXP from CTD PMID:7027322
- MC4R (melanocortin 4 receptor): ISO PMID:23832700
- VAV3 (vav guanine nucleotide exchange factor 3): EXP from CTD PMID:21115475
- CRYBA1 (crystallin beta A1): IAGP from ClinVar PMID:11006214
- RABGAP1 (RAB GTPase activating protein 1): IAGP from ClinVar PMID:25741868
- BCHE (butyrylcholinesterase): EXP from CTD PMID:18597747
- FGD1 (FYVE, RhoGEF and PH domain containing 1): IAGP from ClinVar PMID:11093277
- UGP2 (UDP-glucose pyrophosphorylase 2): IAGP from ClinVar PMID:25741868
- GNAS (GNAS complex locus): EXP from CTD PMID:9506701
- VIP (vasoactive intestinal peptide): EXP from CTD PMID:3261545
- KCND3 (potassium voltage-gated channel subfamily D member 3): IAGP from ClinVar PMID:25741868
- LEP (leptin): EXP from CTD PMID:16827954
- RYR2 (ryanodine receptor 2): EXP from CTD PMID:15749201; IDA PMID:8589694
- YPEL3 (yippee like 3): IAGP from ClinVar PMID:25741868
- SDHD (succinate dehydrogenase complex subunit D): IAGP from ClinVar PMID:25741868
- TRPV4 (transient receptor potential cation channel subfamily V member 4): IAGP from ClinVar PMID:15152081
- TNF (tumor necrosis factor): EXP from CTD PMID:10379864
- AHCY (adenosylhomocysteinase): IAGP from ClinVar PMID:19177456
- SLC25A19 (solute carrier family 25 member 19): IAGP from ClinVar PMID:25741868
- ALG1 (ALG1 chitobiosyldiphosphodolichol beta-mannosyltransferase): IAGP from ClinVar PMID:17576681; IAGP from ClinVar PMID:25741868
- CD36 (CD36 molecule (CD36 blood group)): ISO PMID:26579575

Genes annotated directly: IAGP from ClinVar (6):
- CACNA1D (calcium voltage-gated channel subunit alpha1 D)
- CSNK2B (casein kinase 2 beta)
- DDX3X (DEAD-box helicase 3 X-linked)
- SON (SON DNA and RNA binding protein)
- SREBF2 (sterol regulatory element binding transcription factor 2)
- UNC80 (unc-80 subunit of NALCN channel complex)

Further genes annotated to more specific terms (59):
- KCNH2 (potassium voltage-gated channel subfamily H member 2)
- LOC126806067
- TNNT2 (troponin T2, cardiac type)
- JPH2 (junctophilin 2)
- RAF1 (Raf-1 proto-oncogene, serine/threonine kinase)
- TRDN-AS1 (TRDN antisense RNA 1)
- FKBP1B (FKBP prolyl isomerase 1B)
- LOC126806068
- TTN (titin)
- PTPN11 (protein tyrosine phosphatase non-receptor type 11)
- MYO15A (myosin XVA)
- MYLK2 (myosin light chain kinase 2)
- CALM1 (calmodulin 1)
- FPGT-TNNI3K (FPGT-TNNI3K readthrough)
- PKP2 (plakophilin 2)
- CRELD1 (CRELD disulfide isomerase 1)
- PRKAG2 (protein kinase AMP-activated non-catalytic subunit gamma 2)
- CIC (capicua transcriptional repressor)
- NOS3 (nitric oxide synthase 3)
- ABCC9 (ATP binding cassette subfamily C member 9)
- LDB3 (LIM domain binding 3)
- ATP2A2 (ATPase sarcoplasmic/endoplasmic reticulum Ca2+ transporting 2)
- KLHL8 (kelch like family member 8)
- KCNJ2 (potassium inwardly rectifying channel subfamily J member 2)
- LMNA (lamin A/C)
- NPPB (natriuretic peptide B)
- MYH7 (myosin heavy chain 7)
- CACNA1C (calcium voltage-gated channel subunit alpha1 C)
- VANGL1 (VANGL planar cell polarity protein 1)
- DSP (desmoplakin)
- AKAP9 (A-kinase anchoring protein 9)
- EYA4 (EYA transcriptional coactivator and phosphatase 4)
- CYP1A1 (cytochrome P450 family 1 subfamily A member 1)
- NAV2 (neuron navigator 2)
- ANK2 (ankyrin 2)
- HCN4 (hyperpolarization activated cyclic nucleotide gated potassium channel 4)
- KCNQ1 (potassium voltage-gated channel subfamily Q member 1)
- KCNE1 (potassium voltage-gated channel subfamily E regulatory subunit 1)
- GABRA1 (gamma-aminobutyric acid type A receptor subunit alpha1)
- JUP (junction plakoglobin)
- TRDN (triadin)
- CASQ2 (calsequestrin 2)
- MYBPC3 (myosin binding protein C3)
- LAMA4 (laminin subunit alpha 4)
- CYP3A4 (cytochrome P450 family 3 subfamily A member 4)
- HACE1 (HECT domain and ankyrin repeat containing E3 ubiquitin protein ligase 1)
- CALM3 (calmodulin 3)
- SETD5 (SET domain containing 5)
- PPP3CA (protein phosphatase 3 catalytic subunit alpha)
- EPO (erythropoietin)
- MMP9 (matrix metallopeptidase 9)
- COL11A1 (collagen type XI alpha 1 chain)
- TANGO2 (transport and golgi organization 2 homolog)
- TRPM4 (transient receptor potential cation channel subfamily M member 4)
- TECRL (trans-2,3-enoyl-CoA reductase like)
- SCN5A (sodium voltage-gated channel alpha subunit 5)
- FBN1 (fibrillin 1)
- DSC2 (desmocollin 2)
- GNAI2 (G protein subunit alpha i2)

Identifier: DOID:9002554
Synonyms: Tachyarrhythmia; Tachyarrhythmias; Tachycardias
Parent terms: is a Cardiac Arrhythmias
Child terms with annotated genes: Supraventricular Tachycardia (13); Paroxysmal Tachycardia (1); Ventricular Tachycardia (53); Reciprocating Tachycardia (1)
